Organism: Homo sapiens
Source: Rat Genome Database disease ontology annotations
Evidence codes: IAGP association of genotype and phenotype

Genes annotated directly (6):
- AAAS (aladin WD repeat nucleoporin): IAGP from ClinVar PMID:11159947
- LIG3 (DNA ligase 3): IAGP from ClinVar PMID:25741868
- POLR3A (RNA polymerase III subunit A): IAGP from ClinVar PMID:25741868
- SAMD9 (sterile alpha motif domain containing 9): IAGP from ClinVar PMID:25741868
- SLC12A2 (solute carrier family 12 member 2): IAGP from ClinVar PMID:25741868
- TP63 (tumor protein p63): IAGP from ClinVar PMID:25741868

Further genes annotated to more specific terms (1):
- GMPPA (GDP-mannose pyrophosphorylase A)

Disease: Alacrima
Identifier: DOID:9004034
Parent terms: is a lacrimal apparatus disease; is a Hereditary Eye Diseases
Child terms with annotated genes: alacrima, achalasia, and impaired intellectual development syndrome (1)
